# Vascular endothelial cell, Kidney

Organism: Mus musculus
Source: CellMarker 2.0
Tissue: Kidney
Condition: normal

Marker genes (212):
- Acer2: single-cell sequencing (PMID 29622724)
- Acvrl1: single-cell sequencing (PMID 29622724)
- Adam15 (ADAM metallopeptidase domain 15): single-cell sequencing (PMID 29622724)
- Adamts5: single-cell sequencing (PMID 29622724)
- Adgrl2: single-cell sequencing (PMID 29622724)
- Adgrl4: single-cell sequencing (PMID 29622724)
- Amotl1: single-cell sequencing (PMID 29622724)
- Apbb2 (amyloid beta precursor protein binding family B member 2): single-cell sequencing (PMID 29622724)
- Aqp1: single-cell sequencing (PMID 29622724)
- Arglu1: single-cell sequencing (PMID 29622724)
- Arhgap31: single-cell sequencing (PMID 29622724)
- Arhgef15: single-cell sequencing (PMID 29622724)
- Arid5b (AT-rich interaction domain 5B): single-cell sequencing (PMID 29622724)
- Atp13a3: single-cell sequencing (PMID 29622724)
- AU021092: single-cell sequencing (PMID 29622724)
- Bmpr2: single-cell sequencing (PMID 29622724)
- Bvht: single-cell sequencing (PMID 29622724)
- Calcrl: single-cell sequencing (PMID 29622724)
- Cald1: single-cell sequencing (PMID 29622724)
- Caskin2: single-cell sequencing (PMID 29622724)
- Cavin2: reported as Sdpr; single-cell sequencing (PMID 29622724)
- Cavin3: reported as Prkcdbp; single-cell sequencing (PMID 29622724)
- Ccdc85b: single-cell sequencing (PMID 29622724)
- Cd200: single-cell sequencing (PMID 29622724)
- Cd24a: single-cell sequencing (PMID 29622724)
- Cd300lg (CD300 molecule like family member G): single-cell sequencing (PMID 29622724)
- Cd34: single-cell sequencing (PMID 29622724)
- Cd38: single-cell sequencing (PMID 29622724)
- Cd93: single-cell sequencing (PMID 29622724)
- Cdc42ep2: single-cell sequencing (PMID 29622724)
- Cdh5: single-cell sequencing (PMID 29622724)
- Cdkn1a (cyclin dependent kinase inhibitor 1A): single-cell sequencing (PMID 29622724)
- Cemip2: reported as Tmem2; single-cell sequencing (PMID 29622724)
- Cldn15: single-cell sequencing (PMID 29622724)
- Clec14a: single-cell sequencing (PMID 29622724)
- Clec1a: single-cell sequencing (PMID 29622724)
- Clec2d: single-cell sequencing (PMID 29622724)
- Clic4: single-cell sequencing (PMID 29622724)
- Cmtm8: single-cell sequencing (PMID 29622724)
- Col15a1 (collagen, type XV, alpha 1): single-cell sequencing (PMID 29622724)
- Col4a1: single-cell sequencing (PMID 29622724)
- Col4a2 (collagen, type IV, alpha 2): single-cell sequencing (PMID 29622724)
- Cracr2b: single-cell sequencing (PMID 29622724)
- Crip2: single-cell sequencing (PMID 29622724)
- Ctla2a: single-cell sequencing (PMID 29622724)
- Cx3cl1 (C-X3-C motif chemokine ligand 1): single-cell sequencing (PMID 29622724)
- Cyp20a1: single-cell sequencing (PMID 29622724)
- Cyyr1: single-cell sequencing (PMID 29622724)
- Ddah2 (DDAH family member 2, ADMA independent): single-cell sequencing (PMID 29622724)
- Ddit4l: single-cell sequencing (PMID 29622724)
- Dkk2: single-cell sequencing (PMID 29622724)
- Dlc1: single-cell sequencing (PMID 29622724)
- Dll4 (delta like canonical Notch ligand 4): single-cell sequencing (PMID 29622724)
- Dock6: single-cell sequencing (PMID 29622724)
- Dram1: single-cell sequencing (PMID 29622724)
- Dusp3: single-cell sequencing (PMID 29622724)
- Ece1: single-cell sequencing (PMID 29622724)
- Ecscr: single-cell sequencing (PMID 29622724)
- Ednrb: single-cell sequencing (PMID 29622724)
- Efna1: single-cell sequencing (PMID 29622724)
- Efnb2: single-cell sequencing (PMID 29622724)
- Egfl7: single-cell sequencing (PMID 29622724)
- Ehd3: single-cell sequencing (PMID 29622724)
- Elk3: single-cell sequencing (PMID 29622724)
- Emcn: single-cell sequencing (PMID 29622724)
- Eng: single-cell sequencing (PMID 29622724)
- Enho: single-cell sequencing (PMID 29622724)
- Epas1: single-cell sequencing (PMID 29622724)
- Ephb4: single-cell sequencing (PMID 29622724)
- Esam: single-cell sequencing (PMID 29622724)
- Eva1b: single-cell sequencing (PMID 29622724)
- Exoc3l2: single-cell sequencing (PMID 29622724)
- F2r: single-cell sequencing (PMID 29622724)
- F8 (coagulation factor VIII): single-cell sequencing (PMID 29622724)
- Fabp4: single-cell sequencing (PMID 29622724)
- Fam110a: single-cell sequencing (PMID 29622724)
- Fam110d: reported as Grrp1; single-cell sequencing (PMID 29622724)
- Fam117b: single-cell sequencing (PMID 29622724)
- Fam167b: single-cell sequencing (PMID 29622724)
- Fas (Fas cell surface death receptor): single-cell sequencing (PMID 29622724)
- Fgd5: single-cell sequencing (PMID 29622724)
- Fkbp1a: single-cell sequencing (PMID 29622724)
- Flt1: single-cell sequencing (PMID 29622724)
- Galnt18: single-cell sequencing (PMID 29622724)
- Garre1: reported as 4931406P16Rik; single-cell sequencing (PMID 29622724)
- Gchfr: single-cell sequencing (PMID 29622724)
- Gimap5: single-cell sequencing (PMID 29622724)
- Gimap6: single-cell sequencing (PMID 29622724)
- Gja4 (gap junction protein, alpha 4): single-cell sequencing (PMID 29622724)
- Gng11: single-cell sequencing (PMID 29622724)
- Gpihbp1: single-cell sequencing (PMID 29622724)
- Gstm1: single-cell sequencing (PMID 29622724)
- Hecw2: single-cell sequencing (PMID 29622724)
- Heg1 (heart development protein with EGF-like domains 1): single-cell sequencing (PMID 29622724)
- Hspb1: single-cell sequencing (PMID 29622724)
- Hspg2: single-cell sequencing (PMID 29622724)
- Hyal2 (hyaluronoglucosaminidase 2): single-cell sequencing (PMID 29622724)
- Icam2: single-cell sequencing (PMID 29622724)
- Id1: single-cell sequencing (PMID 29622724)
- Id3: single-cell sequencing (PMID 29622724)
- Ifi44: single-cell sequencing (PMID 29622724)
- Igfbp5: single-cell sequencing (PMID 29622724)
- Impdh1: single-cell sequencing (PMID 29622724)
- Inka1: reported as Fam212a; single-cell sequencing (PMID 29622724)
- Itga6: single-cell sequencing (PMID 29622724)
- Itpkb: single-cell sequencing (PMID 29622724)
- Jam3: single-cell sequencing (PMID 29622724)
- Jup: single-cell sequencing (PMID 29622724)
- Kank3: single-cell sequencing (PMID 29622724)
- Kctd12b: single-cell sequencing (PMID 29622724)
- Kdr: single-cell sequencing (PMID 29622724)
- Klf7: single-cell sequencing (PMID 29622724)
- Ldb2: single-cell sequencing (PMID 29622724)
- Lgals9: single-cell sequencing (PMID 29622724)
- Lifr (LIF receptor alpha): single-cell sequencing (PMID 29622724)
- Limch1: single-cell sequencing (PMID 29622724)
- Lims2: single-cell sequencing (PMID 29622724)
- Lmo2: single-cell sequencing (PMID 29622724)
- Lrrc8a: single-cell sequencing (PMID 29622724)
- Lrrc8c: single-cell sequencing (PMID 29622724)
- Ltbp1: single-cell sequencing (PMID 29622724)
- Ly6c1: single-cell sequencing (PMID 29622724)
- Marcksl1: single-cell sequencing (PMID 29622724)
- Meis2 (Meis homeobox 2): experiment (PMID 35110364); single-cell sequencing (PMID 29622724)
- Mgll: single-cell sequencing (PMID 29622724)
- Mmrn2: single-cell sequencing (PMID 29622724)
- Mxd4: single-cell sequencing (PMID 29622724)
- Myct1: single-cell sequencing (PMID 29622724)
- Myo1c: single-cell sequencing (PMID 29622724)
- Nostrin: single-cell sequencing (PMID 29622724)
- Notch1: single-cell sequencing (PMID 29622724)
- Npdc1: single-cell sequencing (PMID 29622724)
- Nrp1: single-cell sequencing (PMID 29622724)
- Oaz2: single-cell sequencing (PMID 29622724)
- Pbx1: single-cell sequencing (PMID 29622724)
- Pcdh17: single-cell sequencing (PMID 29622724)
- Pde2a: single-cell sequencing (PMID 29622724)
- Pdgfb: single-cell sequencing (PMID 29622724)
- Pecam1 (platelet/endothelial cell adhesion molecule 1): single-cell sequencing (PMID 29622724)
- Pi16: single-cell sequencing (PMID 29622724)
- Plat: single-cell sequencing (PMID 29622724)
- Plcb1: single-cell sequencing (PMID 29622724)
- Plk2: single-cell sequencing (PMID 29622724)
- Plpp1: single-cell sequencing (PMID 29622724)
- Plpp3: single-cell sequencing (PMID 29622724)
- Plscr1: single-cell sequencing (PMID 29622724)
- Plscr2: single-cell sequencing (PMID 29622724)
- Plscr4: single-cell sequencing (PMID 29622724)
- Polr3gl: single-cell sequencing (PMID 29622724)
- Prex2: single-cell sequencing (PMID 29622724)
- Ptprb: single-cell sequencing (PMID 29622724)
- Ptprg: single-cell sequencing (PMID 29622724)
- Ramp2: single-cell sequencing (PMID 29622724)
- Ramp3: single-cell sequencing (PMID 29622724)
- Rapgef4: single-cell sequencing (PMID 29622724)
- Raph1: single-cell sequencing (PMID 29622724)
- Rasgrp3: single-cell sequencing (PMID 29622724)
- Rasip1: single-cell sequencing (PMID 29622724)
- Rbms1: single-cell sequencing (PMID 29622724)
- Rdx: single-cell sequencing (PMID 29622724)
- Rflna: reported as Fam101a; single-cell sequencing (PMID 29622724)
- Rhob: single-cell sequencing (PMID 29622724)
- Rhoc: single-cell sequencing (PMID 29622724)
- Rhoj: single-cell sequencing (PMID 29622724)
- Rsad2: single-cell sequencing (PMID 29622724)
- Rtl8a: reported as Cxx1a; single-cell sequencing (PMID 29622724)
- S100a16: single-cell sequencing (PMID 29622724)
- S1pr1: single-cell sequencing (PMID 29622724)
- Sash1: single-cell sequencing (PMID 29622724)
- Selenom: reported as Selm; single-cell sequencing (PMID 29622724)
- Sema6a: single-cell sequencing (PMID 29622724)
- Serpinh1: single-cell sequencing (PMID 29622724)
- Sgk1: single-cell sequencing (PMID 29622724)
- Sh3bp5: single-cell sequencing (PMID 29622724)
- She (src homology 2 domain-containing transforming protein E): single-cell sequencing (PMID 29622724)
- Slc43a3: single-cell sequencing (PMID 29622724)
- Slc6a6: single-cell sequencing (PMID 29622724)
- Slco2a1: single-cell sequencing (PMID 29622724)
- Slfn5: single-cell sequencing (PMID 29622724)
- Smad6: single-cell sequencing (PMID 29622724)
- Sncg: single-cell sequencing (PMID 29622724)
- Snrk: single-cell sequencing (PMID 29622724)
- Sox17: single-cell sequencing (PMID 29622724)
- Sox18: single-cell sequencing (PMID 29622724)
- Sparcl1: single-cell sequencing (PMID 29622724)
- Sptbn1: single-cell sequencing (PMID 29622724)
- Stmn2: single-cell sequencing (PMID 29622724)
- Sult1a1: single-cell sequencing (PMID 29622724)
- Sypl1: single-cell sequencing (PMID 29622724)
- Tamalin: reported as Grasp; single-cell sequencing (PMID 29622724)
- Tbx3: single-cell sequencing (PMID 29622724)
- Tcf4: single-cell sequencing (PMID 29622724)
- Tcim: reported as 1810011O10Rik; single-cell sequencing (PMID 29622724)
- Tek: single-cell sequencing (PMID 29622724)
- Tgfbr2: single-cell sequencing (PMID 29622724)
- Thbd: single-cell sequencing (PMID 29622724)
- Tie1: single-cell sequencing (PMID 29622724)
- Timp3: single-cell sequencing (PMID 29622724)
- Tinagl1: single-cell sequencing (PMID 29622724)
- Tlnrd1: reported as Mesdc1; single-cell sequencing (PMID 29622724)
- Tmbim1: single-cell sequencing (PMID 29622724)
- Tmem204: single-cell sequencing (PMID 29622724)
- Tmem26: single-cell sequencing (PMID 29622724)
- Tmem88: single-cell sequencing (PMID 29622724)
- Tnfaip1: single-cell sequencing (PMID 29622724)
- Trim47: single-cell sequencing (PMID 29622724)
- Tspan7: single-cell sequencing (PMID 29622724)
- Unc45b (unc-45 myosin chaperone B): single-cell sequencing (PMID 29622724)
- Ushbp1: single-cell sequencing (PMID 29622724)
- Vdac3 (voltage-dependent anion channel 3): single-cell sequencing (PMID 29622724)
- Xiap: single-cell sequencing (PMID 29622724)
- Zeb1: single-cell sequencing (PMID 29622724)

Cell Ontology: CL:0000115
Papers: Single-cell transcriptomics of the mouse kidney reveals potential cellular targets of kidney disease. Science (New York, N.Y.) 2018 (PMID 29622724) | A Comprehensive Immune Cell Atlas of Cystic Kidney Disease Reveals the Involvement of Adaptive Immune Cells in Injury-Mediated Cyst Progression in Mice. Journal of the American Society of Nephrology : JASN 2022 (PMID 35110364)
